# disulfide oxidoreductase activity

Organism: Saccharomyces cerevisiae S288C
Source: Gene Ontology annotations
Aspect: molecular function
Evidence codes: IDA direct assay; IEA electronic annotation; IMP mutant phenotype; ISS sequence or structural similarity

Catalysis of the reaction: substrate with reduced sulfide groups = substrate with oxidized disulfide bonds.

Genes annotated directly (7):
- GRX2 (dithiol glutaredoxin GRX2): enables, IMP PMID:9571241
- GRX3 (monothiol glutaredoxin GRX3): enables, IMP PMID:10567543; IMP PMID:27085841; IEA
- GRX4 (monothiol glutaredoxin GRX4): enables, IMP PMID:10567543; IMP PMID:27085841; IEA
- GRX5 (monothiol glutaredoxin GRX5): enables, IMP PMID:10567543; IDA PMID:12730244; IEA
- TRX1 (thioredoxin TRX1): enables, IDA PMID:19362171
- TRX2 (thioredoxin TRX2): enables, ISS PMID:1988444
- TRX3 (Trx3p): enables, IDA PMID:10037727

Further genes annotated to more specific terms (24):
- COA6 (Coa6p)
- DMO2 (Dmo2p)
- ECM4 (S-glutathionyl-(chloro)hydroquinone reductase)
- EPS1 (protein disulfide isomerase EPS1)
- ERO1 (ER oxidoreductin)
- ERV1 (flavin-linked sulfhydryl oxidase)
- ERV2 (flavin-linked sulfhydryl oxidase)
- EUG1 (protein disulfide isomerase EUG1)
- GLR1 (glutathione-disulfide reductase GLR1)
- GRX1 (dithiol glutaredoxin GRX1)
- GRX6 (glutathione-disulfide reductase GRX6)
- GRX7 (glutathione-disulfide reductase GRX7)
- GRX8 (glutathione-disulfide reductase GRX8)
- GTO1 (omega-class glutathione transferase)
- MIA40 (Mia40p)
- MPD1 (protein disulfide isomerase MPD1)
- MPD2 (protein disulfide isomerase MPD2)
- OST3 (dolichyl-diphosphooligosaccharide--protein glycotransferase OST3)
- OST6 (dolichyl-diphosphooligosaccharide--protein glycotransferase)
- PDI1 (protein disulfide isomerase PDI1)
- TRR1 (thioredoxin-disulfide reductase TRR1)
- TRR2 (thioredoxin-disulfide reductase TRR2)
- YBP1 (Ybp1p)
- YBP2 (Ybp2p)

Identifier: GO:0015036
Synonyms: disulphide oxidoreductase activity
Parent terms: is a oxidoreductase activity, acting on a sulfur group of donors
Child terms with annotated genes: protein-disulfide reductase activity (20); glutathione disulfide oxidoreductase activity (8); thiol oxidase activity (4)
